# MPT_INCREASED_ADRENAL_GLAND_TUMOR_INCIDENCE

Organism: Mus musculus
Source: MSigDB 2026.2.Mm, tumour phenotype ontology

greater than the expected number of neoplams in the adrenal gland occurring in a specific population in a given time period

Members (11):
Braf Cdkn2c Dkc1 Hmgn1 Inha Men1 Nf1 Pten Rb1 Ret Sptbn1

Exact source: MP:0002031
